Organism: Mus musculus
Source: Enrichr library MGI Mammalian Phenotype Level 4 2024
Set type: genes associated with a phenotype
Resource: http://www.informatics.jax.org/

Genes (18):
Adck2, Bcs1l, Esrrg, Ethe1, Hacd2, Immt, Mcu, Micu1, Mlxip, Mpc2, mt-Co1, Pck1, Polg, Pptc7, Scg5, Slc25a4, Txnip, Uqcc6

Gene list: Increased Circulating Lactate Level MP:0013405
